Organism: Homo sapiens
Source: miEAA, miRPathDB GO Molecular function mature

microRNAs (8):
- hsa-miR-1296-3p
- hsa-miR-1185-1-3p
- hsa-miR-6795-3p
- hsa-miR-2110
- hsa-miR-6072
- hsa-miR-6891-3p
- hsa-miR-106b-3p
- hsa-miR-1185-2-3p

microRNA set: glucokinase activity
